Disease: Parkinson's disease 23
Species: Xenopus tropicalis
Database: Alliance of Genome Resources disease annotations
Description: An early-onset Parkinson disease that has material basis in homozygous or compound heterozygous mutation in the VPS13C gene on chromosome 15q22.
Identifier: DOID:0060896
Synonyms: autosomal recessive early-onset Parkinson's disease 23; autosomal recessive early-onset Parkinson disease 23; PARK23; VPS13C-related condition
Parent terms: is a autosomal recessive disease; is a early-onset Parkinson's disease
Evidence codes: IEA electronic annotation

Associated genes (2):
- vps13a (vacuolar protein sorting 13 homolog A): implicated via orthology, IEA based on VPS13 (Sce)
- vps13c (vacuolar protein sorting 13 homolog C): implicated via orthology, IEA based on VPS13 (Sce), VPS13C (Hsa)
